microRNA set: enucleate erythrocyte differentiation (GO:0043353)
Species: Homo sapiens
Database: miEAA, GO Annotations indirect mature

microRNAs (68):
hsa-miR-103a-3p, hsa-miR-1179, hsa-miR-124-3p, hsa-miR-125b-5p, hsa-miR-1264, hsa-miR-1276, hsa-miR-148a-3p, hsa-miR-148b-3p, hsa-miR-152-3p, hsa-miR-186-5p, hsa-miR-192-5p, hsa-miR-193a-5p, hsa-miR-199a-3p, hsa-miR-199b-3p, hsa-miR-200a-5p, hsa-miR-200b-5p, hsa-miR-215-5p, hsa-miR-222-5p, hsa-miR-298, hsa-miR-3129-5p, hsa-miR-3151-3p, hsa-miR-3158-5p, hsa-miR-335-3p, hsa-miR-33a-5p, hsa-miR-361-5p,
hsa-miR-3661, hsa-miR-378a-3p, hsa-miR-4310, hsa-miR-4311, hsa-miR-4418, hsa-miR-4639-5p, hsa-miR-4672, hsa-miR-4761-3p, hsa-miR-4789-5p, hsa-miR-490-5p, hsa-miR-492, hsa-miR-5008-3p, hsa-miR-509-3-5p, hsa-miR-509-5p, hsa-miR-512-3p, hsa-miR-548aa, hsa-miR-548ap-3p, hsa-miR-548az-5p, hsa-miR-548n, hsa-miR-548p, hsa-miR-548t-3p, hsa-miR-548t-5p, hsa-miR-550b-3p, hsa-miR-5681a, hsa-miR-5692a,
hsa-miR-5702, hsa-miR-581, hsa-miR-627-5p, hsa-miR-631, hsa-miR-652-3p, hsa-miR-6737-3p, hsa-miR-6739-5p, hsa-miR-6768-5p, hsa-miR-6819-3p, hsa-miR-6877-3p, hsa-miR-6886-5p, hsa-miR-7157-3p, hsa-miR-7157-5p, hsa-miR-8075, hsa-miR-8081, hsa-miR-9-5p, hsa-miR-936, hsa-miR-937-5p
